Cell type: Regulatory T(Treg) cell, Blood vessel, Angiosarcoma
Species: Homo sapiens
Database: CellMarker 2.0
Cell Ontology: CL:0000815
Papers: Multiomic analysis and immunoprofiling reveal distinct subtypes of human angiosarcoma. The Journal of clinical investigation 2020 (PMID 33016928)
Tissue: Blood vessel
Condition: Angiosarcoma

Marker genes (1):
- FOXP3 (forkhead box P3): experiment (PMID 33016928)
